Organism: Candida albicans SC5314
Source: Gene Ontology annotations
Aspect: molecular function
Evidence codes: NAS non-traceable author statement

Genes annotated directly (2):
- LSC1: enables, NAS PMID:15387822
- LSC2: enables, NAS PMID:11737641; NAS PMID:15387822

GO term: succinate-CoA ligase activity
Catalysis of the reaction: succinate + CoA + nucleotide triphosphate = nucleotide diphosphate + phosphate + succinyl-CoA.
Identifier: GO:0004774
Parent terms: is a CoA-ligase activity
Child terms with annotated genes: succinate-CoA ligase (ADP-forming) activity (2); succinate-CoA ligase (GDP-forming) activity (1)
